Organism: Caenorhabditis elegans
Source: WormEnrichr library RNAi Phenotypes WormBase 2018
Set type: genes associated with a phenotype

Genes (11):
- mon-2 (Monensin-resistant homolog 2)
- nuaf-7 (Protein arginine methyltransferase NDUFAF7 homolog, mitochondrial)
- pad-1 (Protein pad-1)
- snx-1 (PX domain-containing protein)
- snx-3 (Sorting nexin-3)
- tat-5 (Phospholipid-transporting ATPase;putative phospholipid-transporting ATPase tat-5)
- tbc-3 (Rab-GAP TBC domain-containing protein)
- ulp-2 (Ubiquitin-like protease 2;Ubiquitin-like protease family profile domain-containing protein)
- vps-26 (Vacuolar protein sorting-associated protein 26)
- vps-29 (Vacuolar protein sorting-associated protein 29)
- vps-35 (Vacuolar protein sorting-associated protein 35)

Gene list: seam cell morphology variant WBPhenotype:0002176
